microRNA: hsa-miR-374b-3p
Species: Homo sapiens
Database: DIANA-TarBase v9

Targets supported by HITS-CLIP (448):
ABCA3, ACSS2, ACTR3, ADAM10, ADAR, ADD3, AFAP1, AFF2, AFTPH, AGO2, AIFM1, AMY2B, ANK1, ANKRD17, ANKRD52, AP2A2, AP5M1, AQR, ARFGEF2, ARHGAP12, ARHGEF11, ARHGEF12, ARHGEF26, ARID4A, ARL5B,
ARPC5, ARPP19, ARRB2, ASCC2, ATAD2, ATF2, ATRIP, ATRX, B3GAT2, BBS10, BIRC6, BLTP1, BMP2K, BPNT2, BRD10, BRD8, BRIP1, BSN, BTAF1, BTF3, C9orf78, CAB39, CAND1, CANX, CASP8,
CCDC88A, CCDC91, CCR1, CCT4, CD53, CDC37L1, CDC42SE2, CDH18, CELF2, CENPI, CEP126, CHD4, CHST9, CKMT1B, CLTC, CLU, CMTR2, COL27A1, COPB1, CPSF3, CREB1, CREBRF, CRLS1, CSE1L, CSF1R,
CTNNAL1, CTNND1, DAGLA, DARS1, DCAF6, DCUN1D4, DDX17, DDX41, DDX42, DENND4C, DESI1, DESI2, DHX8, DMD, DMPK, DNAJC3, DNM1L, DOCK3, DOCK4, DOCK5, DOCK7, DOCK8, DOP1B, DPYD, DPYSL5,
DST, DTNA, DUS4L-BCAP29, DUSP14, DYNC1H1, DYNC1LI2, DYNLL1, E2F3, EHF, EIF5A2, ELF2, ELP6, EMC2, EMSY, ENSG00000258881, ENSG00000269590, ENSG00000285238, ENSG00000285589, ENSG00000286235, EPB41L3, ERAP1, EXOC2, FAM107A, FAM13B, FAM171B,
FAM219A, FASN, FAXC, FBXW2, FDPS, FEM1B, FEM1C, FEN1, FGFR1, FLOT2, FLT1, FOS, FRA10AC1, GABRB2, GAS2L3, GBF1, GEMIN4, GET3, GFRA1, GNG12, GOLGA4, GPAT4, GPATCH2L, GPSM2, GULP1,
H1-2, H2AC6, H3C2, H3C8, HACD2, HAT1, HAUS8, HDAC9, HDGFL3, HECTD4, HERC2, HERC3, HERC4, HHIP, HIP1, HIPK1, HMGCS1, HNRNPC, HOOK3, HOXA11, HPS3, HS2ST1, HSDL2, HSF1, HSPD1,
IBTK, ICMT, IL6ST, INPP4B, INTS1, INTS2, IP6K2, IPO7, ITSN2, KBTBD2, KCNQ5, KCNS2, KDM1A, KIAA0586, KIAA1958, KIF1B, KIF20A, KIF21A, KIF4A, KIFAP3, KLHL12, KMT2A, KMT2C, KPNA1, LARP4B,
LCP1, LEMD3, LMLN, LMO7, LNPEP, LPGAT1, LPP, LRRC40, LRRC41, LRRC8B, LRRFIP2, MACF1, MAIP1, MAML1, MAPK8IP2, MAPK8IP3, MARCKS, MARCKSL1, MBD5, MCMBP, MDM4, MECOM, MED24, MEX3D, MFAP1,
MIA2, MINDY1, MINDY3, MOB4, MORF4L2, MPDZ, MPRIP, MSH6, MSI2, MSL2, MTMR3, MYCBP2, NAA25, NAV2, NCK1, NELFCD, NEMF, NEXMIF, NFIC, NFKBIL1, NIN, NIPA1, NLGN1, NME7, NMRK1,
NOL4, NONO, NPTN, NRARP, NRIP1, NUP50, NUP85, NUP93, ODF2, OGDH, OPA1, OSBPL8, PAAF1, PALLD, PAPOLA, PARG, PBRM1, PCDH11Y, PCDH19, PDCD1LG2, PDCD6IP, PDGFRA, PDS5A, PEX12, PFAS,
PGM3, PHACTR4, PHF12, PHF6, PHIP, PKNOX2, PLCD3, PLEKHH1, PLOD2, PLS3, POGZ, POLK, POLR1A, PPM1E, PPP1R12A, PPP2R1B, PPP3CB, PPP4R3B, PPT1, PREPL, PRMT5, PRPF6, PRR14L, PRRC2C, PTGER3,
PTHLH, PUM2, PURA, PURB, R3HDM2, RAB1A, RABGAP1L, RAD51C, RAF1, RALY, RANBP2, RANBP9, RARS1, RBBP7, RBM14, RBM27, RC3H1, RCOR1, RELA, REV3L, RHBDF1, RNF13, RNF138, RORB, RPS23,
RRM1, RRM2, RTCB, RTRAF, RUNDC1, SALL1, SBNO1, SCAF11, SCG3, SCYL2, SDAD1, SDC4, SEC14L1, SEC23A, SEC63, SEL1L, SEPTIN10, SERPINI1, SH3BP4, SH3RF1, SHANK2, SHOC2, SIPA1L1, SKP2, SLC12A2,
SLC12A6, SLC19A2, SLC26A2, SLC2A3, SLC35A3, SLC35A5, SLC4A7, SLC50A1, SLITRK1, SLITRK4, SMCHD1, SMURF1, SNX5, SOBP, SOCS5, SOS2, SPAG5, SPPL3, SPTAN1, SPTBN2, SRP14, SRSF1, STRN3, STX16, SUPT3H,
SUPT6H, SYNCRIP, SYTL2, TAF3, TAF6L, TANC2, TCF25, TDG, TEF, TET3, TGFB2, TIPARP, TIPIN, TJAP1, TMCC1, TMEM192, TMEM214, TMEM248, TMEM33, TMTC1, TMX2-CTNND1, TOB2, TOP2A, TRAM1, TRAPPC8,
TREX1, TRIM36, TRIM9, TRIP12, TRMT5, TRMU, TRRAP, TSC22D1, TSPYL5, TTC3, TXNL4B, U2AF2, U2SURP, UBE2B, UBE2K, UBOX5, UBR4, UGGT1, UPF2, USP33, UST, VDAC3, VIRMA, VKORC1L1, VMA21,
VPS4B, WAC, WAPL, WASF1, WASF2, WASHC4, WDR1, WDR83OS, WDTC1, WWP2, YEATS4, YY1, ZBTB18, ZBTB41, ZBTB44, ZC4H2, ZDHHC17, ZDHHC4, ZFAND6, ZFC3H1, ZFYVE16, ZNF436, ZNF780B

Targets supported by HITS-CLIP, PAR-CLIP (36):
- SLC7A5 (solute carrier family 7 member 5)
- SRRM2 (serine/arginine repetitive matrix 2)
- CCNT2 (cyclin T2)
- GAN (gigaxonin)
- TNPO1 (transportin 1)
- BAZ2A (bromodomain adjacent to zinc finger domain 2A)
- RPL35A (ribosomal protein L35a)
- SEC24C (SEC24 homolog C, COPII component)
- BMP2 (bone morphogenetic protein 2)
- HSPA8 (heat shock protein family A (Hsp70) member 8)
- TENM2 (teneurin transmembrane protein 2)
- GPD2 (glycerol-3-phosphate dehydrogenase 2)
- CDK17 (cyclin dependent kinase 17)
- PABIR1 (PP2A Aalpha (PPP2R1A) and B55A (PPP2R2A) interacting phosphatase regulator 1)
- MRPS10 (mitochondrial ribosomal protein S10)
- TPR (translocated promoter region, nuclear basket protein)
- SSB (small RNA binding exonuclease protection factor La)
- MAPK1 (mitogen-activated protein kinase 1)
- GTF3C2 (general transcription factor IIIC subunit 2)
- TCF7L2 (transcription factor 7 like 2)
- MBNL1 (muscleblind like splicing regulator 1)
- SEL1L3 (SEL1L family member 3)
- KPNB1 (karyopherin subunit beta 1)
- UBXN4 (UBX domain protein 4)
- TRIB1 (tribbles pseudokinase 1)
- TRAPPC10 (trafficking protein particle complex subunit 10)
- SCD (stearoyl-CoA desaturase)
- TRIM33 (tripartite motif containing 33)
- NSUN5 (NOP2/Sun RNA methyltransferase 5)
- JADE1 (jade family PHD finger 1)
- UACA (uveal autoantigen with coiled-coil domains and ankyrin repeats)
- ZCCHC8 (zinc finger CCHC-type containing 8)
- JAKMIP3 (Janus kinase and microtubule interacting protein 3)
- ZNF827 (zinc finger protein 827)
- H2BC7 (H2B clustered histone 7)
- EIF4G2 (eukaryotic translation initiation factor 4 gamma 2)

Targets supported by PAR-CLIP (237):
ZFHX3, COPS7B, HSP90AA1, MDM2, ATP2A2, RMND5A, DUSP7, MED13, RNF44, ARIH1, TMEM70, DAB2, GATA2, BCL2L13, AMMECR1L, PYGO1, ORMDL1, METTL15, HTT, CCNL1, RPL8, RAB14, STX6, FAABTP, PDCD10,
PSMD7, HELZ, STK35, ZNF451, NUAK2, RASIP1, TNFAIP1, PPIF, CDC7, DMTF1, KIF5B, HNRNPA0, ABCE1, STMN1, FMR1, GRSF1, NUDCD1, PPP3CA, LATS1, NELFB, SF3B2, EXTL2, YWHAE, NEMP1, JUP,
GATAD2B, GNPNAT1, ENSG00000270299, ZNF714, CCND2, ABCC1, OPLAH, ZMAT3, HMGB2, HECTD1, PLCL2, HYOU1, SVIP, PKDCC, DENND4B, CCNB1, NOC2L, SPARC, ZNF462, CAPZA1, AGFG1, MOV10, RARG, SLC1A5, TAOK1,
RPS6, RBM12B, CDC27, ZNF274, TMEM97, ADGRA3, TFRC, FGF2, PRICKLE4, CREBL2, TJP1, LONP1, USP13, TAF6, ING3, SOD1, DTL, B2M, SUGP2, NUP98, CCDC80, NOL9, U2AF1, SPRED1, DYRK1A,
MTCL1, SHMT2, ZBED5, SIKE1, TAF7, SON, TLCD5, ENSG00000260836, ANKIB1, TXNL1, DCTN5, MTMR12, HIRA, DNAJC8, PDIK1L, AGO3, BAHD1, RO60, CALR, TRPS1, ATAD5, PNPLA2, ILF3, PEG10, PPP6R1,
NETO2, MKNK2, MACO1, SKI, CENPF, ERC1, LRP6, AKAP10, SLC25A3, TMEM242, MAP1B, GPR176, CREBBP, PLEKHA1, BCL3, SFPQ, DCP2, TSLIG3A, KDM6A, EXTL3, NAA30, FAU, MARK3, MOB3A, SPTLC2,
SYBU, NCLN, CIB1, RPL27A, HIF1A, SGK3, CECR2, SLC16A10, NCDN, COX6B1, TPM4, SIK1, IGF2BP2, PRKDC, TLK1, MTPN, CELF1, CLPTM1, PBX3, RNF187, YTHDF3, KRAS, PALM2, VEGFA, FDXR,
WDR6, STYXL2, CCNO, ICE1, HIPK3, MEOX2, TASOR2, RBAK, DPY19L4, LYN, PTMA, PRAG1, SMAD7, NAMPT, ZWINT, PSAT1, BMF, CSNK2A1, QSER1, XPO1, ITGAV, RBM12, DICER1, SYS1, CDK13,
CLIC1, UBR5, LCOR, FAM91A1, PPP6R3, CUL2, KIF23, DIS3, DZIP3, SGK1, SLC35F6, DCAF11, HEATR5A, UBXN7, VAC14, PTEN, CCNT1, APPBP2, RICTOR, ARHGAP26, RPL22, TENT5A, RPS3, G2E3, CPNE7,
MT-ND5, RREB1, RASA2, EIF5, ZNF367, ZNF280B, VIM, RAD50, LRRC8D, GEN1, GCNT4, DYNLT1

Targets supported by qCLASH (2):
LRPPRC, WDR26
